# 16135788-Table13

Organism: Homo sapiens
Source: Harmonizome dataset GeneSigDB Published Gene Signatures
Set type: PubMedID
Association: gene-PubMedID associations by PubMedID of publication reporting gene signature
Measurement: association by data aggregation

Genes (274):
ABCA1, ABTB3, ACAN, ACTA2, ADD2, AKIRIN2, ALDH1L2, AMIGO2, ANOS1, ANTXR1, ATL3, ATP10D, ATP11C, ATP8B1, ATP9A, ATXN1, AVIL, BACE2, BCAM, BCAT1, BEX3, BICD1, BMPR2, BOC, BTD,
C1S, CA12, CA4, CADM1, CALD1, CASK, CBLB, CD109, CD200, CD24P4, CD55, CEMIP2, CFH, CFHR1, CFI, CGNL1, CHI3L1, CLEC2B, COL12A1, COL15A1, COL1A1, COL3A1, COL5A1, COL6A3, COL8A1,
COPS8, CPE, CTDSP2, CTHRC1, CYBRD1, CYLD, DAB2, DACH1, DACT1, DCN, DENND2B, DIO2, DIP2B, DIRAS1, DLL1, DLX6, DPYD, DPYSL3, DSG2, EDIL3, EEIG1, EFCAB13, EPAS1, ERI1, F2R,
FAP, FBLIM1, FBXO32, FHL2, FIBCD1, FKBP7, FLRT3, FN1, FNDC1, FOXO1, FRAS1, FRY, FZD1, GABBR2, GABRA2, GALNT12, GAS5, GATA3, GHR, GJB2, GLIPR2, GNG2, GRB10, GSN, GSX2,
GULP1, H2BC7, HEG1, HIPK3, HMCN1, HOXB5, HOXB6, HOXB7, HS3ST3B1, HS6ST2, IER5L, IFIT2, IFIT3, IGFBP4, IGFBP5, IGFBP6, IL13RA1, IL1R1, INHBB, IPMK, IQGAP2, IRS1, ITGA2, ITGB5, ITM2A,
JAG1, JCAD, JDP2, KCNC4, KIZ, KLF7, KLHDC7B, KLRC1, KRCC1, KRT18, LIFR, LIMA1, LIMS3, LMCD1, LNPK, LPCAT2, LPP, LRRFIP1, LUM, MAFB, MAN1C1, MAN2A1, MAP1B, MAP3K4, MAP3K8,
MARCKS, MATN2, MCC, MCF2L2, ME1, MFAP5, MFF, MGP, MKX, MMP2, MRPL30, MYL9, MYLK, MYOCD, NAP1L3, NEGR1, NEXN, NID1, NID2, NIPSNAP3A, NLGN4X, NRIP1, NTRK2, NUCB1, NUPR1,
OXTR, PARVA, PAWR, PCDH10, PCDHB10, PCDHB14, PCYOX1, PERP, PGM2L1, PLAG1, PLAT, PLCB1, PLD3, PLEKHG4B, PLP1, PLSCR4, PLXND1, PMP22, POSTN, PPP1R3B, PRG4, PROS1, PRR5L, PRRX1, PRRX2,
PRSS35, PTGFRN, PTPN13, PTX3, RAB27A, RARRES1, RASGRF2, RBMS1, RHOBTB3, RHOJ, RNASE4, RNF144A, ROR1, RPL37, RTN1, S1PR3, SAMD5, SBSPON, SDC2, SEL1L3, SERPINB3, SERPINB4, SERPINB7, SIPA1L1, SIPA1L2,
SLC12A8, SLC22A17, SLC44A1, SLC60A2, SMIM14, SMTN, SNX18, SOCS2, SOCS3, SPOCD1, SPOCK1, SPTLC3, SRPX, STEAP1, STOM, STON2, STRBP, SULF1, SULF2, SYNE3, TAGLN, TBX18, TCEAL8, TCEAL9, TCIM,
TDO2, TES, TGFB1, TGFB2, TGFBI, TGFBR1, TIMP2, TLE3, TLL2, TMEM108, TNFRSF19, TOX2, TPBG, TRIB2, TXNIP, UNC5B, VAT1L, VCAN, VLDLR, WARS1, WT1, ZNF521, ZNF703, ZNF711

Study: PMID:16135788
Link: http://genesigdb.org/genesigdb/signaturedetail.jsp?signatureId=16135788-Table13
